Organism: Schizosaccharomyces pombe
Source: Gene Ontology annotations
Aspect: cellular component
Evidence codes: IEA electronic annotation

Genes annotated directly (1):
- tim18: part of, IEA

Further genes annotated to more specific terms (277):
alg13, alg14, anc1, anp1, apl1, apl2, apl3, apl4, apl5, apl6, apm1, apm3, apm4, aps2, aps3, atg14, atg38, atg6, atp1, atp14, atp15, atp16, atp17, atp18, atp19,
atp2, atp20, atp3, atp4, atp5, atp6, atp7, atp8, atp9, bet1, bos1, bqt3, bqt4, cch1, cdc48, chc1, clc1, cmp7, cob1, cop1, cox1, cox12, cox13, cox2, cox3,
cox4, cox5, cox6, cox7, cox8, cox9, cue1, cyt1, der1, did2, did4, dlp1, dot2, dps1, dsc1, dsc2, dsc3, dsc4, dsc5, emc1, emc10, emc3, emc4, emc5, emc6,
emc7, ent1, ent3, erv41, erv46, fab1, fig4, fio1, fip1, fsv1, gaa1, gab1, gem1, git11, git5, gma12, gmh4, gos1, gpa1, gpa2, gpi1, gpi15, gpi16, gpi17, gpi2,
gpi3, gpi8, gpt2, hrd1, hrd3, ina17, ina22, kms1, kms2, lam1, lam2, lam3, lam4, mam2, mdm10, mdm12, mdm34, mge1, mgr2, mgr3, mib1, mic10, mic19, mic26, mic60,
mim1, mim2, mmm1, mmp1, mmp2, mnn9, mpc2, mtx1, mtx2, mug84, nem1, nem2, npl4, nrf1, oca3, och1, ost1, ost2, ost3, ost4, ost5, pam17, pat10, pep12, pep3,
pik3, psy1, qcr10, qcr2, qcr6, qcr7, qcr8, qcr9, ret2, ret3, rip1, sad1, sam50, san1, sar1, sbh1, scp1, sdh1, sdh2, sdh3, sec11, sec13, sec16, sec20, sec21,
sec22, sec2302, sec231, sec24, sec26, sec27, sec28, sec31, sec61, sec6102, sec62, sec63, sec66, sec67, sec9, sed5, sfb3, sft1, spc1, spc2, spc3, SPOM_SPAC16A10.03C, SPOM_SPAC227.19C, SPOM_SPAC2F3.18C, SPOM_SPBC2G5.01,
sre1, srp101, srp102, ssc1, sss1, sst6, stt3, swp1, syb1, tim10, tim11, tim14, tim16, tim17, tim21, tim22, tim23, tim44, tim50, tim54, tlg1, tlg2, tom20, tom22, tom40,
tom5, tom7, ufd1, ufe1, use1, vac14, vac7, vam6, vas2, vma1, vma10, vma11, vma13, vma16, vma2, vma3, vma4, vma5, vma6, vma7, vma8, vma9, vms1, vph1, vps11,
vps15, vps16, vps17, vps20, vps24, vps25, vps26, vps28, vps29, vps32, vps33, vps35, vps36, vps38, vps41, vps5, vps55, vps60, vps68, vsl1, vtc2, vtc4, vti1, wbp1, ykt6,
yme1, yta12

GO term: membrane protein complex
Any protein complex that is part of a membrane.
Identifier: GO:0098796
Parent terms: is a protein-containing complex; part of membrane
Child terms with annotated genes: mannan polymerase complex (5); glycosylphosphatidylinositol-N-acetylglucosaminyltransferase (GPI-GnT) complex (6); ESCRT I complex (2); ESCRT II complex (3); ESCRT III complex (7); ER ubiquitin ligase complex (7); signal recognition particle receptor complex (2); signal peptidase complex (4); phosphatidylinositol 3-kinase complex (6); oligosaccharyltransferase complex (8); proton-transporting two-sector ATPase complex (32); membrane coat (31); AP-type membrane coat adaptor complex (12); HOPS complex (7); retromer complex (5); retromer, tubulation complex (2); retromer, cargo-selective complex (3); SNARE complex (19); endoplasmic reticulum Sec complex (4); Sec62/Sec63 complex (4); SREBP-SCAP complex (2); proton-transporting two-sector ATPase complex, proton-transporting domain (8); proton-transporting two-sector ATPase complex, catalytic domain (8); vacuolar transporter chaperone complex (3); VCP-NPL4-UFD1 AAA ATPase complex (3); Vps55/Vps68 complex (2); GPI-anchor transamidase complex (5); UDP-N-acetylglucosamine transferase complex (3); Dsc E3 ubiquitin ligase complex (6); respiratory chain complex II (succinate dehydrogenase) (4); pore complex (1); cargo receptor complex (2); PAS complex (4); translocon complex (4); clathrin complex (2); Nem1-Spo7 phosphatase complex (2); Ragulator complex (4); EMC complex (8); plasma membrane protein complex (14); outer mitochondrial membrane protein complex (18); inner mitochondrial membrane protein complex (30); nuclear membrane protein complex (3); PAT complex (2); transmembrane transporter complex (55); nuclear membrane complex Bqt3-Bqt4 (2)
